# PMC3060877-pone.0017982.s002.xls-common Down-Genesymbol

Organism: Homo sapiens
Source: Enrichr library Rummagene signatures
Set type: gene sets mined from supplementary tables of open-access papers
Resource: https://rummagene.com/

Labelled down (46):
HMGCS1, TMTC4, SLC27A2, TMPRSS15, SLC38A4, IL18, GXYLT2, GPNMB, ENPP1, CPVL, ST6GALNAC2, SECTM1, MGARP, CDKN1B, PLD1, ITGB4, PLTP, KLHL24, GABARAPL1, PCMTD1, CKB, SMIM14, CNKSR3, MCAM, CXADR,
RASGRF1, HTR1D, TSPAN18, HACD4, STARD5, GJA1, SMOC1, SULF1, HBP1, CD24, STAT2, GABARAPL3, BMP4, PAMR1, DHRS3, SEMA3E, SLC9D1, PIEZO2, PNRC1, CCNG2, ABHD4

Study: PMC3060877
